Gene list: Golgi to endosome transport (GO:0006895)
Species: Danio rerio
Database: FishEnrichr library GO Biological Process GeneRIF Predicted zscore
Set type: genes predicted for the term from their co-expression with genes already linked to it

Genes (89):
cntn1b, mylipa, micall2a, etv5a, jag1a, s100b, ccnb2, kif1b, caprin2, crhb, gja1b, cplx2a, dmxl2, eomesa, slc4a4a, gsk3ab, spns1, mid1ip1l, chd5, ewsr1a, cacng2a, scn8aa, epha4a, ccbe1, glra1,
lmo7b, slc16a3b, slc6a5, dcaf7, smyd2a, prex1, cisha, mapk8ip3, thrb, smad2, tbp, apc, maptb, micall2b, ndrg4, chn1, prkar1aa, zbtb4, atp6v0cb, irag2, sptan1, ambra1b, znf16l, tnpo2a, elavl4,
jmjd6, llgl1, asic1b, npc1, tardbp, anln, ccdc136b, map1b, snap25a, git2a, slc1a2b, pak1, ccnb1, bmb, sox19b, gfi1ab, tnksa, mycbp2, mos, en2a, onecutl, tsc2, chd8, gabrb2a, bmp15,
arhgap1, fbxw7, clstn1, slc17a7a, pik3c2b, fus, mlc1, buc, rab11a, camk1db, pth2, plk1, appb, lnx2b
